Organism: Arabidopsis thaliana
Source: Gene Ontology annotations
Aspect: biological process
Evidence codes: IBA biological aspect of ancestor; IMP mutant phenotype

Genes annotated directly (1):
- BKI1 (BRI1 kinase inhibitor 1): acts upstream of or within, IMP PMID:16857903 | involved in, IBA

GO term: negative regulation of brassinosteroid biosynthetic process
Any process that stops, prevents, or reduces the frequency, rate or extent of the chemical reactions and pathways resulting in the formation of brassinosteroids.
Identifier: GO:0010423
Parent terms: is a regulation of brassinosteroid biosynthetic process; is a negative regulation of steroid hormone biosynthetic process
Regulates: negatively regulates brassinosteroid biosynthetic process
